Rb1 (RB transcriptional corepressor 1)
Mus musculus, TFLink, small-scale evidence

Targets (22):
- Atf2 (activating transcription factor 2): inferred by curator [TRRUST]; PMID 29087512, 7702750
- Bglap2 (bone gamma-carboxyglutamate protein 2): inferred by curator [TRRUST]; PMID 17439944, 29087512
- Bin1 (bridging integrator 1): inferred by curator [TRRUST]; PMID 29087512, 18348166
- Birc5 (baculoviral IAP repeat-containing 5): inferred by curator [TRRUST]; PMID 15271987, 29087512
- Ccnd1 (cyclin D1): inferred by curator [TRRUST]; PMID 29087512, 8552398
- Cdkn1a (cyclin dependent kinase inhibitor 1A): inferred by curator [TRRUST]; PMID 11314031, 29087512
- Cripto (cripto, EGF-CFC family member): inferred by curator [TRRUST]; PMID 19651603, 29087512
- Dand5 (DAN domain family member 5, BMP antagonist): inferred by curator [TRRUST]; PMID 7702750, 29087512, 1588949
- Dnmt1 (DNA methyltransferase 1): inferred by curator [TRRUST]; PMID 12799438, 15867357, 29087512
- E2f1 (E2F transcription factor 1): inferred by curator [TRRUST]; PMID 10828885, 9704924, 29087512, 7838522
- Efna2 (ephrin A2): inferred by curator [TRRUST]; PMID 29087512, 7702750
- Elf1 (E74 like ETS transcription factor 1): inferred by curator [TRRUST]; PMID 29087512, 7702750
- Fos (Fos proto-oncogene, AP-1 transcription factor subunit): inferred by curator [TRRUST]; PMID 2117257, 29087512
- Fosl1 (fos-like antigen 1): inferred by curator [TRRUST]; PMID 29087512, 25006242
- H2-Ea (histocompatibility 2, class II antigen E alpha): inferred by curator [TRRUST]; PMID 29087512, 19280058
- Ifi202b (interferon activated gene 202B): inferred by curator [TRRUST]; PMID 29087512, 12894219
- Igf2 (insulin-like growth factor 2): inferred by curator [TRRUST]; PMID 29087512, 1588949
- Jun (Jun proto-oncogene, AP-1 transcription factor subunit): inferred by curator [TRRUST]; PMID 9545246, 29087512
- Mybl2 (Myb proto-oncogene like 2): inferred by curator [TRRUST]; PMID 15923606, 29087512
- Robo3 (roundabout guidance receptor 3): inferred by curator [TRRUST]; PMID 12200151, 29087512
- Sp1 (trans-acting transcription factor 1): inferred by curator [TRRUST]; PMID 7702750, 29087512, 1588949
- Spi1 (Spi-1 proto-oncogene): inferred by curator [TRRUST]; PMID 29087512, 15616565
